# multinodular goiter

Organism: Rattus norvegicus
Source: Rat Genome Database disease ontology annotations
Evidence codes: ISO sequence orthology

A goiter characterized by a multinodular enlargement of the thyroid gland.

Genes annotated directly (1):
- Pten (phosphatase and tensin homolog): ISO from ClinVar PMID:14711368

Further genes annotated to more specific terms (2):
- Dicer1 (dicer 1 ribonuclease III)
- Tg (thyroglobulin)

Identifier: DOID:0050489
Parent terms: is a nodular goiter
Child terms with annotated genes: Multinodular Goiter 1 (2)
